Organism: Homo sapiens
Source: Enrichr library Rare Diseases AutoRIF ARCHS4 Predictions
Set type: genes associated with a disease
Resource: https://amp.pharm.mssm.edu/geneshot/

Genes (200):
A1CF AADAC ABCB11 ABCB4 ABCG8 ACAA1 ACOT12 ACOX2 ACSL1 ACSM2A ACSM2B ACSM5 ADH1A ADH1B ADH1C ADH4 ADH6 AFM AGXT AGXT2 AKR1C4 ALB ALDH4A1 AMBP AMDHD1
ANG ANGPTL3 ANXA11 AOX1 APCS APOA5 APOC1 APOC2 APOC3 APOC4-APOC2 APOF APOH ARAP1 ARG1 ASGR2 ASL BAAT BCL3 BHMT2 C1RL C1S C2 C3 C3P1 C4A
C4B C4BPA C5 C6 C8A C8B C9 CERS2 CES1 CFB CFH CFHR2 CFHR3 CFHR4 CFHR5 CPB2 CTDSP1 CYP27A1 CYP2A6 CYP2C18 CYP2C8 CYP2C9 CYP2D6 CYP2E1 CYP4A11
CYP4A22 CYP4F2 CYP4F3 CYP8B1 DPYS EHBP1L1 EHHADH EPHX1 F11 F12 F13B F2 F5 F7 F9 FCGRT FGA FGB FGG FGL1 FMO3 FTCD FURIN G6PC1 GAA
GBP7 GJB1 GLYAT GLYCTK GNMT GRINA GRN GYS2 H6PD HABP2 HAO1 HAO2 HGD HGFAC HP HPD HPN HPR HPX HRG HSD17B6 IL13RA1 INHBC ISY1-RAB43 ITIH1
ITIH3 ITIH4 KNG1 LAMP1 LPA LRG1 LRP10 MAN2B1 MAT1A MBL2 MGAT1 MST1 MTND4P20 NR1H4 NR1I2 NUCB1 OGFR ORM1 ORM2 OSGIN1 OTC PAH PCK2 PGLYRP2 PLG
PLGLB2 PON1 POR PROC PRODH2 RBP5 RP4-608O15.3 RP5-966M1.6 RXRA SAA4 SBNO2 SDS SEC16B SELENOP SERPINA1 SERPINA4 SERPINC1 SERPIND1 SERPINF2 SERPING1 SLC10A1 SLC22A1 SLC22A7 SLC25A47 SLC28A1
SLC2A2 SLC38A3 SLCO1B1 STAT6 STK40 TAT TCIRG1 TDO2 TF TMBIM1 TMEM127 TMPRSS6 TNFRSF1A TNIP1 TOM1 TRIM25 UGT1A3 UGT1A4 UGT2B10 UGT2B4 UGT2B7 UROC1 VASP VNN1 VTN

Gene list: Glucose 6 phosphate dehydrogenase deficiency
